Phenotype: Chronic lymphocytic meningitis
Species: Homo sapiens
Database: Human Phenotype Ontology gene annotations
Description: Meningitis that persists for more than 4 weeks, and lymphocytes are present in the cerebrospinal fluid (CSF).
Identifier: HP:0007041
Parent terms: is a Meningitis

Genes with this phenotype in their diseases (2):
- SLC35C1 (solute carrier family 35 member C1): Leukocyte adhesion deficiency type II (ORPHA:99843, occasional)
- CIITA (class II major histocompatibility complex transactivator): MHC class II deficiency (OMIM:209920)
